Set: cellular_component (part 1 of 2)
Species: Homo sapiens
Database: Harmonizome dataset COMPARTMENTS Experimental Protein Localization Evidence Scores
Description: The part of a cell or its extracellular environment in which a gene product is located. A gene product may be located in one or more parts of a cell and its location may be as specific as a particular macromolecular complex, that is, a stable, persistent association of macromolecules that function together. (Gene Ontology, GO_0005575)
Set type: cellular component
Association: protein-cellular component associations by integrating evidence from experimental studies
Measurement: association by data aggregation

Genes (6494):
MAP1B RRP1 GOLGB1 NASP HNRNPM GOLM2 ZFPL1 SRRM1 RPA2 SLTM EIF4ENIF1 CANX ABCD3 BTF3 GRSF1 BCAP31 NOLC1 GORASP2 RRP1B SCAF4 KTN1 THRAP3 G3BP2 SON PDIA3
GOLGA2 KHDRBS1 TUFM CARS1 SF3A1 PABPC4 SERBP1 CS HSPA9 NR1D2 PCNT SAFB SMARCC1 HSPD1 USP10 FXR1 CHCHD2 NUDC HDGF AP2B1 SNW1 GPKOW KRI1 HNRNPK HNRNPC
CALB2 HBP1 GATAD2A HDAC1 TFG PDCL3 CFAP410 SARNP ATP5F1B ACAA1 CMTM2 DIABLO BARHL2 KIF4B KIF4A PRPF4 TMPO FUT4 NOP58 SHMT2 JUN NCAPH NONO ANKRD2 TKT
RALY CAST GCN1 DTNBP1 HNRNPUL1 KIF11 TMEM87A NELFA RCN2 PRPF19 TPR TOMM20 NUMA1 GOPC UTP6 PSMF1 CACYBP SP1 ZC3H15 CREB1 API5 LGALS1 HSP90B1 ACAT1 DDX21
PRPF40A RECQL S100A6 TFRC NES VPS26A MTA2 ETFA ETFB EIF4G2 EIF4G1 KIF20A SDF4 PPP1R8 TOMM70 EBNA1BP2 SCAF8 SFXN4 SNX1 KHSRP LRPPRC HP1BP3 APOA4 LRRC59 PHB2
LUC7L3 MCM4 SART1 MDH2 COX20 DDX42 CCN4 RNH1 MRPL45 QRICH1 SEPTIN9 ST13 RBM12 SOX9 TRAP1 CRYAB AKAP1 CLTA DNMT3A RAB11FIP1 ARGLU1 CCNT1 RRBP1 PPM1G ATF7IP
CNTN5 CFAP97 PDS5A PDS5B ADPRS TCOF1 ITGAE NLRP14 PHACTR3 RAD9A ERGIC1 GSDMC CAMKK2 CAMKK1 LPCAT2 LPCAT1 DLEC1 ALPL ETHE1 PSMB3 VPS13A TMEM165 KRR1 ZNF830 SUGCT
DENND2B ST7 LIF RPL12 FUBP3 FUBP1 MTARC2 TTC27 OBSCN SORBS2 PDSS2 FKBP14 BCLAF1 MAP1S EPB41L3 PCNA PCNP ILF2 LMX1A TGS1 ADAM19 G3BP1 PCSK7 CNRIP1 SKA1
PPP1R13B JPT2 XRCC1 OPTN BPNT1 SERPINB5 KLHDC3 CITED4 RIPK2 PDCL ACTN1 BEX3 ACTN4 EZR SPDL1 KYAT1 COX5B SLC35F4 TSPAN14 MMAA ALG5 TRAPPC14 RDM1 ZNF655 ZNF384
PC CFAP157 LGMN APEH SLC25A31 RIMKLA AGPS STOM SMU1 MPHOSPH10 ANAPC2 ANAPC4 PSMD10 EXOSC10 CALU RFC2 TRIM8 TRIM3 DCXR THRA ARCN1 FMR1 CALCOCO1 CALCOCO2 MRPS9
SOS1 GNMT SMARCC2 YBX1 YBX3 RIF1 FRYL HNRNPA0 CTSA CTSB CTSF CTSZ EMD PDPR TMEM94 UBA3 UBA1 PHF20 GLUL POGZ IP6K1 NFKBIE USP14 SUPT5H FXR2
RHBDD3 KLC4 CHCHD3 ZNF519 ZNF514 NDE1 PLPBP INTS10 TXN2 YWHAE CHST12 PLD1 SCO1 TSLIG3A BCORL1 DBR1 RUSC1 CAMSAP1 RBM26 RBM27 RBM25 RBM22 EPHA6 LSMEM1 RRM1
TXNL1 SRSF11 NECTIN3 GFM2 DCTN6 KCMF1 USP36 TEFM HNRNPR CLYBL STIM2 MAP4 DAAM1 PDHX AARS1 PPHLN1 FAHD1 UBTF CDCA2 RELA ZNF592 ZNF598 GLO1 TTC19 EPG5
WAPL AADAT PCM1 RTRAF CALB1 TUT4 TACO1 PHF3 BMS1 DOCK2 PPP1R14A OCIAD2 TEKT2 FOS SEC14L5 IL18 VPS26C LTA4H AKR1B1 NUP153 MAPK1 MAPK6 SYAP1 CCDC181 GPRIN2
GARNL3 DDHD2 RAB29 CSRNP2 BUB3 TMEM131 INPP4B RPS25 RPS20 RPS21 GLG1 CAGE1 USF3 VHL CDKN3 KCTD20 APBB1 APBB2 WDR3 WDR1 DIAPH3 ACOD1 ATP6V1E1 HSD17B4 DDI2
RFC5 CBX5 ERCC3 ERCC5 PFKM OXA1L CKAP5 ITSN1 PCMT1 SH2D4A PHAF1 ARG1 ABL1 FASN HNRNPD KCNF1 CTBP1 CD99L2 EPS15L1 GART GARS1 TCIRG1 YRDC ABTB1 RPS6KB1
POLR3E POLR3B POLR3C GLT1D1 SCRN2 SLC6A14 HMGCS1 CALHM3 ACO2 TMEM69 IGFALS PDXDC1 ZNF544 RARS1 PCYT2 PTGES3 CCAR1 C3orf18 TIGD1 TIGD7 NOP14 EPRS1 SCML1 CDHR3 NOP53
ZNF789 MTFR2 CNKSR1 CNKSR3 TBC1D12 CACTIN TTI2 AHR LAPTM4A UHRF2 KNL1 FAM50A AAMDC FHL2 FTH1 KLHL7 SYNE2 UBQLN2 FLNA PRKCSH PSMD8 PSMD4 PSMD7 TCEANC HDAC2
HDAC9 CMC2 HDHD5 CEBPE ATP2C1 RARG RSL1D1 NMT1 ODF2L PLAA ZC3H14 RNF111 ZC3H18 DHX9 B2M NOP2 TIPRL CCN3 LRPAP1 MUS81 PLRG1 ADNP PUM3 SECISBP2L ZNF3
CDR2L BRD1 ZSCAN1 VIL1 SUPT20H SRRM2 GALK1 SCAF11 GNA12 OGDH H3-3A LRRC41 LRRC46 FNDC1 PWWP2B ODAD3 KASH5 CITED2 ACOX3 NANS CGRRF1 RPA1 REC8 CHMP2B NCAPG2
FOXP1 YAF2 VCF2 CCDC59 FBXO38 ACBD3 ACBD5 RNF19B CCDC6 WDHD1 CAV2 LMNB1 MRPS28 MRPS22 ZNHIT6 STK11IP ATP5ME ME2 CLPP CLPB NHERF1 KRT13 MEPCE KCNC2 COL11A1
FUS SMARCE1 CLK4 LYSMD3 SPATA32 HIP1 PRP4K ZNF470 KPNA5 FRS3 B4GALT1 PPP2R1B HSPB1 TAF7 TAF5 TAF1 TSPAN33 PDCD5 HDLBP ARFGEF1 KARS1 PDCD11 ATP5IF1 VAPB VAPA
CFAP95 PRPF8 BAG2 BAG3 NAP1L1 FZD3 FZD6 USO1 TARBP1 PSPC1 PTPA TBC1D23 AK1 TBCB SLC24A1 EXOSC9 NOC2L IFI16 LRRFIP1 TFIP11 SUN2 H3C10 USP22 CARD8 PARN
DDX5 DDX1 ZNF217 IPO5 NIFK RAD21 JPH4 SLITRK3 TST ARMCX3 FUT8 SFN NOP56 LTAP1 PIN1 ZC3H4 NUP88 APOL6 LCP1 TESK2 PKM H3-4 CEP170 COL5A1 NCAPG
EPN2 MIS18A CD81 BNIP3L HARS2 PTBP1 CACNA2D3 LONP1 RCC1 ABCD2 GRAP2 NDUFAF1 NDUFAF2 MAVS FOXP3 DNAJB4 EVC TJAP1 UQCRQ PTPN1 C10orf95 AKAP8L PSMA5 SYNRG UBR2
ZNF821 LRIG3 ZNF317 TEX35 GSTP1 FAM114A2 AHSA1 TOMM6 MCRS1 TGM2 EIF3I EIF3E EIF3F MKKS DIDO1 SAE1 POLR1F ATP6V1C1 PPP1R37 VPS37A RBM8A TTF1 ANXA1 ANXA3 PYGL
PGM2 CDC27 CDC26 BICRAL SLC38A10 PXN ESF1 USPL1 ZC3HAV1L TARDBP TRAF3IP3 IFT54 MMP15 CDAN1 GPRC5A TSC1 AMACR CALD1 CSTF2 SYMPK UCHL1 FLNB ICA1L TXN EPS15
ZNF644 PRCC ACAP2 LPP GALNT2 WDR27 IGF2BP2 KIF1C NSFL1C COPB1 R3HCC1 BOD1L1 PJVK ASMTL UPF3B XPO5 SESN2 MSL1 TBL3 PDE8A MED8 AFP TET2 PRDX4 PRDX1
AXIN2 ACADM ACAD9 SMARCB1 FXYD5 TSC2 RCN1 OGFOD2 RASGRF1 NCS1 POLR1A DYRK4 ECHS1 SUGP1 EEF1AKMT3 PFKFB3 SETD5 RRM2B TP53 FARS2 RBFOX2 FBXL4 PITRM1 TOMM22 ERAP2
IDH3B FLOT2 SERHL2 BSDC1 EXOC7 EXOC4 SSH3 ZNF766 ANKRD40 RBM33 RBM38 MCMBP SLC10A3 FAM9B SPAG9 POFUT3 TMEM132C ARHGEF25 TMEM39A HIC2 ZNF263 MRM2 IBTK ITIH1 RAD51
INTS6 INTS4 INTS8 MPP3 SPTB SURF2 SURF6 CCDC136 VPS50 MAP2K4 BDNF KDM5D GYS1 ETV4 IKZF3 CPLANE2 CDR2 LUZP1 GOLIM4 THSD1 GRN DPYSL2 TMC3 MLF2 CFLAR
RSPH3 LARP4B KIAA1191 VCP PBX1 MRPL28 CHD1L TSHZ1 DGLUCY DENND6B CTPS1 WRAP53 CEP126 TTC1 MCPH1 GRPEL1 BRF2 RRP15 CMTR1 ERC1 CDK16 GINM1 TBC1D4 SPEN GNAS
PTCD3 UBE2I WWC1 RNF6 RNF2 LARP4 LMLN S100A4 ZNF695 RUVBL1 TIMMDC1 ZNF347 NUDT15 LGI3 TBC1D22B BRCA2 CAAP1 SUSD6 GTPBP4 GTPBP2 GTPBP8 PLK4 POLQ SMS PCGF5
MAGED1 STC2 SGTA TRIM46 TRIM42 HMGN3 CPSF6 GCC1 ZNF354B WWTR1 SGO2 CD63 GABPA TIMM9 KCNE5 ADAMTS20 VPS26B CIC MTA1 BACH1 RPS6KA2 CD74 NQO1 TJP1 CANT1
IGF2BP3 TDRKH PER3 RPUSD3 CTDP1 FSCN1 NLRP10 SMCR8 ZSCAN20 ABHD14A ASCC3 TACC1 TACC3 KIF20B MKI67 RPL35 RPL30 ATF1 ATF2 GPI STK4 SNRNP27 SAMM50 WRNIP1 EPS8
DNTTIP2 GADL1 HAS3 NAA16 UBE2C EIF5 MKX HIBADH ADGB HDIP1 TNFAIP1 ANKRD34A ARHGEF10 MITD1 PRMT2IP RBM6 RBM5 CAT COA3 FBLN1 TOP6BL ZNF185 MRE11 BORCS5 ALPK2
HECTD4 FLII ARHGAP11A SFXN3 CCT8 CTNNB1 SNX2 DLAT FABP2 SEC61B DOCK3 EP300 PPP4R3A MED12 EIF5A RAF1 CLCC1 HEXIM1 MSN DRAP1 ZNF48 CDC45 RCCD1 NUDT6 MEF2D
RPLP1 SLC16A3 PQBP1 LRCH3 PEX14 GARIN2 OGG1 FAM174C FASTKD4 RNF44 NCOR2 NCOR1 CCN2 HADHA CCDC146 FAM3C MICOS10 SHC2 PSMC6 MARCHF7 ZNF800 NME6 NME8 MATR3 MCM7
MCM6 MCM2 TMF1 WTAP C8orf48 P4HA2 P4HA1 MRPL50 WDTC1 NF2 ATXN2 SYNJ2BP KPTN NIBAN2 SNRPA1 USF1 TBX19 CCNB1 LIMA1 TCF7L2 DDO CASP8 AKT3 SPACA9 LINC02693
HROB BLZF1 TNKS PDLIM7 PDLIM3 BKGD QKI PPFIA1 RTN4 HGS RAMAC RAB12 KIAA1671 RPAP3 GAK GFRA2 OSBP FIRRM CRBN JRKL SPATA31F1 SRFBP1 HOMER3 BTD ATXN2L
PRMT5 PLIN1 THAP11 FLYWCH1 ADA H2AC8 CELF1 PLCG1 GNL2 MTDH MADD SLC46A1 ADHFE1 SPOPL ZNF200 PASK GLYR1 PALB2 NSMAF BPGM CEP63 MRPL41 TSPOAP1 SLC26A8 TRIP4
ARFGAP2 NPM1 ESS2 BYSL VWA5B1 BNIP3 EGFR WDR81 JAG2 USP25 USP24 ADAMTS1 ARHGEF1 TERF2IP C1orf56 ZNF507 RACGAP1 FGD6 ZBTB2 CUL4B IMMT SLC60A2 MAPRE1 RNF216 ENAH
MED24 SEPTIN2 YARS1 ALDH4A1 HMGXB3 LAX1 ZCCHC8 ZCCHC7 TUT7 CHADL ARID3B AKT1S1 FNBP1 FNBP4 APOOL NR3C1 SEC23IP RBM10 RBM17 RBM15 MVP CYB5R3 RBBP6 SOX6 TGOLN2
ARHGEF40 STAU2 CRTC2 CD2 RPL22L1 GOLGA1 GOLGA3 GOLGA4 GOLGA5 ZNF287 RAD23B RCOR1 LDHB DNM1L AIP EDA LRGUK XPNPEP1 EIF2B2 EIF2B3 MYBL1 MYBL2 SRPX2 SRSF7 SRSF6
TIPARP PLPP4 ZNF326 PIGY ATG2B SWT1 CRYZ AKAP4 AKAP8 AKAP9 DNAJC8 DNAJC2 RNF157 MECP2 CDK5RAP3 BAD NUCLEOLIN NCSTN ARHGDIA TANC2 ERBB2 SHC1 AHNAK FRMD5 FRMD6
DPF2 GPALPP1 GMEB1 DIPK1A ZRANB3 ZRANB2 AAK1 SNRPA PRKAG2 ZDHHC18 DNAI1 HINT1 MOSPD3 HDX ARFGAP1 U2AF1 U2AF2 ACTL9 TXLNG RALGPS2 MIER1 PPP2R5D PPP2R5E CAPN14 SYNJ2
CDX2 OAS3 CCDC81 KLHL38 POMP RPS10 RPS14 PTPRE IFT20 GAPVD1 DMPK RC3H1 WDR37 WDR31 GIGYF1 MBD4 REXO1 SLC25A13 CCDC15 ZNF280A COX6B1 IRF9 ZBTB11 SERTAD2 SERTAD4
BID PPP1R42 PARK7 FOSL2 IDH3A VIM FBXO44 BICD1 AGA CSDE1 COL1A1 RAB11FIP2 CLIP4 CD44 NSDHL KCNG1 SUB1 CLGN FYN FCER2 MEOX1 HSP90AB1 POLR2F POLR2A ITFG1
SIN3A TAB3 TAB1 ANKIB1 AMPH SIM2 ICE2 PRKCA PHLPP2 PPIL2 YJU2 RPL14 TOMM34 RPL10 RPL19 GPATCH1 MORF4L2 TBL1XR1 OXR1 PI4K2B UBXN7 ANLN SSBP1 SLC45A3 SF3A3
ZNF23 RANBP3 CAPRIN1 SLC9A5 PLCB3 COG6 PAK1IP1 MNAT1 CREB3L1 DUS2 IWS1 OSCP1 RNF20 MARS1 CNOT3 RNMT CCDC124 DTYMK TCF20 PSME3 MTFR1L CDKN2A CYP4V2 ZNF862 GSR
XRN2 PABPC1 GLI1 KIAA0586 PCK2 THOC1 WIPF2 RBM48 PPM1K GINS3 AP3B2 SPAG7 NFKBIA NUCB2 IL1R2 CDC50A SAMD15 FMR1NB ITPRIP DDX18 ARMC10 TERB2 COPE PM20D2 GPR132
HAL RESF1 LRRC71 RAI14 PNPLA1 SFPQ WBP11 TMEM115 TNPO3 MYO18A WDR93 SOAT1 SMC5 LTV1 ANKRD13A SLC41A3 TXNRD1 MCM3 CCDC47 CCDC40 COASY CDKL5 CDKL3 PCMTD1 CARMIL1
TOR1AIP1 KIFAP3 LAMTOR4 LAMTOR1 STRN3 GPSM2 PICALM ANAPC16 ANAPC11 PILRB HADH KGD4 MRPS30 TAF15 FH NKAP CSK CLOCK KAT6A TYW3 SPATA20 SCAMP2 GOLM1 HSP90AA1 RAB3C
PDCD6IP ACTL6B HSPA6 HSPA5 LIFR KHDC4 CEP89 SHROOM1 SRPK1 SRPK2 PES1 TMEM44 TMEM43 GCA NUTF2 PRPF40B SEPHS1 PAPOLA ZSCAN30 CYP51A1 FSAF1 IARS2 USP47 RPS6 RPS8
RPL24 ATG7 ZMYM3 GTF2I LPIN2 NUP35 SLC1A5 MIPEP CREBBP SF3B1 SF3B2 NSMCE4A CWC25 CFAP119 UQCC4 RGP1 KRT80 CCDC137 STX16 STX18 TECR UFL1 CNP AHNAK2 RSBN1L
OTUD5 OTUD3 SPIB BZW1 RAD17 RSU1 PLEKHA3 UBN2 CC2D1A STUB1 CAPN1 SEPTIN12 PRRC2C CDV3 BCL11A DPY19L4 FKBP4 FKBP3 C9orf78 BRIX1 HPS3 ARID1A SUDS3 MRTFB EIF4H
EFNB1 PI4KB OXSR1 SND1 RPL10L USP2 PSPH MYO5C MYO5B GBP5 KNOP1 STAT1 HTATSF1 ALDOA ALDOB ZNF70 ZNF76 CPS1 SPATS2 PHF20L1 NSRP1 ITGA3 ITGA5 ITGA7 UFSP2
INKA2 ITGAX ITGAV SLC36A4 RLF CRTAP CPEB4 SRBD1 OPA3 AAAS SAGE1 AAGAB ZNF112 PRKAR2B ITGA2B PHACTR4 PHACTR2 OGFR TIMM44 ERGIC2 ERGIC3 SPG21 CALM1 GSDMA DLGAP5
FBXL14 OIP5 PTPN18 PTPN12 PTPN14 LYAR TRAPPC6B FOXS1 CHMP7 CHMP5 TDG LRRC27 CIP2A LRRC23 MPDU1 LRRC20 FBXL9P LPCAT4 LPCAT3 TAGLN CCDC174 CCDC175 BBOF1 EBP SEC61A1
PECR RAB3GAP2 RAB3GAP1 DAG1 SGSM3 KDM1A KDM1B BTG2 BTG1 SRD5A3 GGA1 GGA2 FHOD1 PSMB7 PSMB5 PSMB4 PSMB2 TRIML2 NACC1 SH3KBP1 VPS13B TMEM164 EVI2B FOXN2 SNAP91
PIMREG CIBAR1 SYCE1 TP53I3 RALBP1 ZNF839 LRIF1 SLC17A9 SLC17A5 ITCH COBLL1 HOXB13 IFT81 PPP3CA PPP3CC GPATCH2 MTCH2 SYT2 MTARC1 SMPD2 BRIP1 TTC28 TTC24 TTC23 ENO3
SRRD MCL1 SORBS1 SORBS3 ODC1 FKBP15 FKBP10 FKBP11 FBXO11 CCDC71 STEEP1 RADX RMI2 UNC5C CCP110 SDR42E1 ALOX12B EPB41L5 ACSS3 ACSS2 GSDME WNT2 LRRN1 ZBTB7B DKK1
C14orf119 DNPH1 UFD1 ILF3 BOC DENND2D PPP1R26 NGLY1 ZCCHC24 OTULIN ANKS1A ADAM17 U2AF1L4 NDEL1 SP140L TC2N FAM151B FAM151A CDC34 CDC37 PGLS CCNA2 DYNC1I2 SKA3 SKA2
PPP1R13L PYY LAMB1 LAMB3 LAMB2 MPHOSPH9 MPHOSPH8 MPHOSPH6 ASTN2 MGA ADSS2 SAMD4A SAMD4B ZW10 RSRC1 RSRC2 ARHGAP40 NUP107 CDC42EP3 CDC42EP2 CDC42EP1 CDC42EP4 ABI1 TESC IL24
TIMP1 CLINT1 ADCY6 ADCY3 ADCY9 CLBA1 XRCC5 XRCC4 XRCC6 MEIS3 MEIS2 MEIS1 C20orf96 ELAC2 MACROH2A2 ADCY10 BHMT MCCC1 ACACB ZDHHC3 LHPP GLT8D1 REG1A REG1B OSR1
BCL6 BCL3 NPEPL1 CLMN MTM1 SERPINB8 SERPINB1 SERPINB3 FAM76B EXD3 EXD2 ELP5 ELP2 SPRYD4 SPRYD7 KLHDC4 KLHDC1 HDDC2 HDDC3 SPATA12 C11ORF48 CSTPP1 HFE KCNJ5-AS1 ZNF213
GPR142 SLC7A6 RIN2 MMS19 ZNF419 ZNF415 GLIPR2 ZNRD2 POU4F3 RASA2 ACTN2 HEMK2 ABLIM1 GPR157 ARB2A GSTZ1 SPART NAPEPLD CRYZL1 NAT9 TMEM258 LYSET SIPA1L2 SLC35F5 SLC35F2
MPC1 TSPAN12 TSPAN15 TMUB1 SYNCRIP MMAB ALG8 PDXK ALG2 KLHL17 KLHL18 SLK MEAF6 NOTCH3 DYNLT2B RAPGEF1 RAPGEF3 SNRPD3 SNRPD2 NMBR IFT43 IFT46 PIERCE1 CAPS2 ADIPOR2
MARK4 MARK3 IGBP1 TPD52L2 TPD52L1 EFCAB11 EFCAB13 EFCAB14 WDR13 WDR12 WDR17 WDR18 FAM204A USP9X SPMIP3 LDLRAD3 NKX6-1 KCTD10 KCTD17 KCTD18 H6PD SLC25A30 CHMP6 EEIG2 EEIG1
C8orf33 CFAP418 SSRP1 C3orf62 GPC2 GPC4 GPC5 GPC6 NSD2 ALDH3A1 EDC4 ATXN3L MYO19 ANAPC1 ANAPC5 ANAPC7 PSMD14 PSMD13 PSMD12 RTF2 NMI LEUTX MOB2 NHSL3 CHPF
DHX29 ZFHX4 RFFL DENND10 RAB27B PABIR2 CYP2D6 DHX40 TRIM2 TRIM5 TRIM7 PPA2 PPA1 NUP62 SIPA1 RMND1 PPAT CCDC171 NFYB NLE1 SKIL CYTH1 CYTH3 DPH3 SPAST
PAH TAF4B DCT TRPT1 AEN CEP128 EIF4EBP1 YBEY INTS11 RILPL1 RILPL2 C16orf46 LYPD5 RGS5 RGS7 FSD1L CDK2AP2 MRPS7 MRPS5 IFI30 FAT3 LSM4 LSM6 AKR7A2 MARCHF10
PLCD3 PLCD1 H1-4 H1-2 SOS2 CAB39 BCL2L14 BCL2L13 BCL2L12 GTF2H1 ALDH1B1 RYK BLOC1S6 SLC38A5 SLC38A7 SLC38A6 SLC38A2 SLC38A9 NCOA3 NCOA6 NCOA7 NCOA5 CISH SREK1 ERG
CBLL1 ERH RTL5 DEXI IDI1 IPMK UBXN10 UBXN11 FCHSD1 FCHSD2 HIGD2B MESD OSTM1 FANCG FANCE FANCL ADGRD1 HOXA3 HOXA2 CIAO3 MTX1 LIAS ATP10D KRIT1 CDPF1
WWP1 TPI1 CTSH CTSS CTSV AFF4 UBA6 UBA5 PWP2 PWP1 PHF23 RPAIN PNO1 GPR61 RPAP2 POGK SDS GCNA PRUNE2 IP6K2 ACOT13 NFKBID BLTP2 DLX5 GATAD1
PDGFC VAV1 TP63 PYGO1 PYGO2 FERMT2 DNAAF10 WDR91 SYNGR2 USP6NL USP11 USP15 USP18 INPP1 UBAC2 UBAC1 RHBDD2 RPL7A CHCHD7 CHCHD5 ZNF512 ZNF510 ZNF516 HNMT TMTC2
TSPYL4 TSPYL2 XIRP1 VWF GARRE1 B4GALNT4 C18orf32 FOXP4 NRP1 STRAP UBL4A SIGLEC10 KIFC2 KIFC1 PROS1 NCKAP5L TNKS2 HS6ST1 HS6ST2 AGAP2 BASP1 YWHAH YWHAB YWHAG FCRLB
CHST11 CHST10 ROCK2 LRRC7 MORN4 PLD2 RRP8 DOCK1 ZNF75D ACSBG2 TNFRSF12A SCNN1D TSLIG3B SCUBE2 SMIM11 SMIM14 PPIG PPID PPIB FGF1 DCPS PTHLH THEMIS2 TPPP3 PIR
ANKRD52 ANKRD50 KBTBD7 KBTBD4 KBTBD2 FAM91A1 RBM23 RBM28 ARL3 ARL2 ARL6 RRM2 TSR3 TSR2 NECTIN1 PIDD1 RWDD2A SLC4A7 SLC4A3 SLC4A2 DCTN2 DCTN3 KNTC1 BROX MXRA7
IGSF3 ITGB2 ITGB5 ITGB7 ITGB8 SLC37A1 KCNA10 NRDE2 MAP3K20 ALDH5A1 SPTY2D1 TCTA CASD1 BLTP3B RNASEH2A RNASEH2B NEIL1 AHI1 C1QBP RAD54L ABCB1 ABCB7 ABCB6 ABCB8 SNRNP200
GADD45B ZYG11B ZNF276 ZNF275 ZNF274 CTXN1 MAML2 MAML1 HERC3 HERC2 HERC6 PRR33 SHFL REX1BD MKNK2 OSBP2 LRP2 LRP4 STIM1 MAP2 MAP7 CAMLG PTPN23 SERPINI1 FANK1
C6orf132 EBPL TOM1L2 ANKMY1 ANKMY2 MYCBP2 TBX2 SUPT4H1 EED MAPKAPK5 MAPKAPK2 SAMD9 LRRC14 LRRC10 EXOC3-AS1 SGF29 CCDC106 TTC21B SPATA9 AP5Z1 AFG2A NTMT2 FGFR1OP2 ARFRP1 KDM2A
TRAPPC9 TRAPPC8 TRAPPC1 TRAPPC3 TRAPPC4 WASH4P TSLIG2 WDCP C2orf42 FOXM1 GDAP2 GDAP1 ILDR2 NADSYN1 GATD1 CDCA7 CDCA5 CDCA8 RSF1 SPRED1 SPRED2 RELB KLK5 ZNF846 COPS8
COPS2 COPS6 COPS4 COPS5 ZNF593 ZNF599 FDFT1 FAM135A IGF2 FBXL20 SSB TEX15 THYN1 NTF3 UGDH TSEN54 CXADR SLC75A1 PATL1 GALNS TTC17 TTC13 EPGN SLC31A2 ZFP90
EGR1 DALRD3 INF2 PROK1 PTDSS1 PTDSS2 CNTD1 ZEB1 OBSL1 FBXO45 FBXO43 FBXO42 SFRP5 KIAA1217 CEMIP EPCAM COL6A1 WBP1 TCEAL9 WBP4 KLK10 MORF4 C8orf82 LRRK1 MRPL10
MRPL17 MRPL18 SNCG SNCB RNF126 RNF125 RNF121 GPN3 NBN NFKB1 NFKB2 SIAH1 PDZRN3 DDX24 TWSG1 P2RX4 HSPBP1 RMDN2 RMDN3 DENND1C DENND1B DENND1A DIS3 BAP1 ZCCHC10
RTL4 FBH1 FBXW10B SLC45A4 PTGR1 IFRD1 CEP112 BPNT2 FZD10 CHKB MRI1 MAPK1IP1L DST DSP DSE PDAP1 SLC22A23 ZNF83 ZNF81 SCARF2 TRPC4AP CCDC77 IMMP2L NFATC2 NFATC4
GFER CYP26B1 SRRT VPS53 PVR FAM219B NRIP1 CDKN2AIP OCIAD1 SH3GLB1 CHERP HELQ MYADM TEKT5 KIAA0753 SAFB2 SEC14L1 UPF1 KRT6B COMT IL13 IL15 EFHD2 ABHD12B ZDHHC20
ZDHHC23 MS4A8 ZNF140 DNTT ZNF146 DSC3 MAGOH VWA8 SOD1 PKIG NIT2 TYSND1 KANSL1L LIAT1 ZFTRAF1 NUP155 MAPK3 THNSL1 ZC3HC1 SYNPO ALMS1 ATRNL1 PRIM1 MBTD1 CTCF
HSCB ZNF426 ZNF428 CCDC186 NEDD8 P2RY11 SFR1 DAB2 RAB5C WNT7A CSRNP1 COX6C BUB1 OGT TMEM134 TMEM138 C19orf44 XK ANKFN1 COQ5 FCHO1 PNPO LIMCH1 CLDND1 RIC8B
PHF8 WWC2 PHF6 PHF7 PHF2 RABAC1 C2CD4B RPS26 RPS24 RPS23 RPS28 RPS29 ATRX CHMP1A PREB PREP C22orf46P TTC9C NOSIP ENTPD5 ENTPD4 ENTPD1 SNAPC5 TNFRSF10A ZFP14
PROCR KIF3B KIF3C STAMBP CGB8 CGB7 CGB2 EMP2 TMSB4X SVBP CCDC22 CCDC24 KCTD21 CIAO2B CEBPZ APBB3 BCLAF3 WDR7 WDR6 WDR4 SNX33 SNX32 TRIM50 TRIM52 CCNDBP1
HSD17B1 ALDH3B1 PARD3 PSKH1 PEBP1 CEP192 TNFRSF21 PROSER2 HTATIP2 SLX4IP SLC29A2 SLC29A1 MRAS GNL3L RFC4 RFC1 CBX8 CBX7 CBX6 CBX4 CBX3 CBX2 CBX1 ACADSB DNAJC15
SHOC2 ERCC1 ERCC2 ERCC4 KDF1 MRPS15 MRPS14 MRPS11 MRPS10 TMEM131L PFKL PRIMPOL THOP1 CLEC4G CLEC4E SSR1 SSR3 CTTNBP2NL KLHDC10 FASTK B9D1 PAGE1 RPP25L SLC12A4 MBP
PLAAT1 CKAP4 BCL2L1 ITSN2 NEGR1 FAM193B AFAP1L1 SLAIN2 CPA2 CPA4 CLMB ARG2 ABL2 TMED2 BAIAP2L1 PLGRKT TADA1 TADA3 CD55 SRP54 KDM8 SRA1 SPATA2 SPATA7 SPATA6
PTRH2 CTBP2 MFSD11 GTF3C1 MFSD12 GAR1 FRAT2 SIGIRR MTIF3 MTIF2 MIDEAS AKNAD1 FAM20C AGGF1 EEA1 NIPAL3 CHID1 AHCTF1 ARL2BP CHM RINT1 SH3BGRL SERINC1 AJM1 KXD1
NPFFR2 ABTB2 CIPC TRADD RPS6KB2 BUD13 OTUB1 NPTN DCAF7 DCAF4 CNTNAP1 POLR3F POLR3G POLR3K POLR3H DNMT1 ARMH3 MTPAP FOXJ2 CDK11A SCRN3 SCRN1 TMEM205 KIAA1328 MPND
OAZ2 OAZ1 DVL2 DVL3 ADAM2 EEF1D IL20RA RPL8 RPL9 RPL4 RPL5 RPL3 FEN1 SCD TMEM65 TMEM68 UGT8 PAXBP1 ZNF628 ZNF622 APAF1 BRWD3 ACVR1 HOOK2 HOOK3
OARD1 ZSCAN12 ZSCAN16 ENOX2 WDR41 WDR47 WDR48 PTF1A C5orf22 C5orf24 MKRN1 ACO1 MKRN3 MKRN2 C1orf159 CFAP107 LHFPL2 KIF21A MCAM PRKD1 PRKD3 ITM2B KLF7 KLF5 KLF4
KLF9 MCTS1 REST SFSWAP POU1F1 VPS25 ADNP2 ZNF540 ZNF543 MAP3K19 ZNF549 VPS29 RARB NMT2 PHGDH LRRIQ3 CEP15 TIGD4 KIAA1958 MRPS18C MTREX AMOTL1 DNAJC16 DNAJC17 DNAJC13
DNAJC11 DNAJC18 EDF1 SUPT16H SCML2 IER3IP1 NUP214 TPGS2 KIAA0319L EVX2 PRAMEF12 EME1 PCNX4 PCNX2 METRN HARS1 FIS1 ZMIZ2 RNFT1 ELOF1 MFHAS1 DHX15 DGCR8 ZNF782 ZNF787
ZNF786 RPP40 SMIM20 RHOT2 PGS1 UBE3B UBE3C UBE3A MTFR1 GLOD5 GLOD4 GCH1 CNKSR2 TBC1D19 TBC1D13 TBC1D16 TBC1D15 AUTS2 ELP1 ZBED4 DKC1 MXI1 SCFD1 FAM222A FAM222B
MEN1 OTUD7A OTUD7B STAMBPL1 TTI1 QSOX2 QNG1 KIF9 LAPTM4B ESYT2 IFI44 EVA1A EVA1B EVA1C PALM LAYN GPBP1 ANKRD13C-DT DSCC1 PRSS8 RB1 MAT2A PXMP4 COPS9 KLRB1
AQP4 GUCY1B1 BTNL8 RACK1 FHL1 PAWR RAD51B COL21A1 TYMSOS KCNS3 TP53BP1 ARHGAP42 DARS1 GLRX5 GLRX2 GLRX3 PIH1D2 PIH1D1 S100A11 S100A10 S100A13 S100A12 S100A16 GRK4 KLHL8
MAMDC4 TCTN3 TCTN1 SYNE1 OTC UBQLN1 UBQLN4 DAPK1 ULK4 TNR STK11 SV2A GRB14 HSD17B13 HSD17B11 BMAL1 HEATR5B ARNT2 MYBBP1A EFCAB7 RAD51AP1 PLCG2 PSMD5 PSMD1 PSMD3
PSMD2 DHDDS COPS7B SPIRE1 DKK3 SPIRE2 RABGGTB RABGGTA KDM7A ADCY7 CEP350 YEATS2 RAD54L2 GANC HDAC5 HDAC7 TMEM161A KIAA1549L CDT1 TRAPPC11 TRAPPC13 CST6 CSTA CMC4 AMIGO2
SRCAP CEBPB CEBPG CRNN TOMM40 EPB41L4B CERS6 CERS5 CERS2 CERS3 TFB2M MAN1A1 MAN1A2 PRDM4 IKBKG SYNC AP4B1 MGME1 ZFAND2B MAN2A1 SYN1 DDX60 C18orf63 MALT1 DNAH14
AHDC1 EDN1 EDN2 UBE2L6 KCNA6 TGFA PREX1 NOL4L STON2 RGS14 RGS10 UTP3 SAMTOR TEX47 VANGL1 ANKAR BTN2A2 BTN2A1 TTLL12 PLAU PLAT PMM1 ZNF701 ZNF707 ZNF706
DHX8 XPC GTSE1 NSL1 DENND4B PHLDA2 SMAD7 GOLPH3L SMAD1 ERICH1 TCEA2 TCEA1 CUEDC1 CUEDC2 CNTF PNN CNPY3 APP RFX7 RFX3 APC TMEM179B TARS2 IGFBP7 CLIC4
CLIC3 ZNF7 ZNF2 ZNF8 CDC5L SBDS AP2A1 NSUN5 NSUN7 NSUN6 BRDT BRD8 BRD9 BRD4 ZSCAN9 ZSCAN2 DNAJB12 DNAJB14 VILL ATOSA ATOSB CFAP36 AKIRIN1 ASAP1 ASAP2
CSNK1G2 OLR1 SRRM3 TM2D2 TM2D3 OGFRL1 RSBN1 ARHGAP23 ARHGAP22 ARHGAP26 ARHGAP29 ARHGAP28 RBFA C14orf93 IL4R DYNC1LI1 EFHC1 ABCG1 PKD2 ZNF133 ZNF134 KCNK6 KCNK1 SH3BGR VWDE
MFGE8 DAZL GTF2F1 GTF2F2 ALPK1 MAU2 UBFD1 BIN1 CTNNBIP1 KIAA1549 LRRC40 LRRC42 LRRC47 FNDC9 PWWP2A DRC12 CCDC150 TASP1 PCED1A CNTROB PALM3 MANSC1 FCF1 ATP6V0A4 ATP6V0A1
ATP6V0A2 ATP5F1A PODXL2 LLGL1 NANP LMNA BDH1 SPG11 GULP1 FLVCR1 MARCKS TMEM109 SLC38A12 STAT6 COIL CCM2 HLTF KRT2 KRT7 KRT8 DACT1 DACT2 TMCC1 TMCC3 SPTBN1
TFAP2A TFAP2C TFAP2B SAMHD1 CRABP2 CHMP2A RREB1 PHC1 PHC3 PHC2 ZNF367 GRK2 GRK3 THAP12 METTL27 VAX1 GP1BA ALDH18A1 GLB1 PYCARD EIF5A2 UBE2D4 UBE2D2 UBE2D1 EDNRA
EDNRB SAP130 APOB APOO VCF1 CCDC50 CCDC51 WASHC3 CCDC57 MIX23 NUFIP2 NUFIP1 FBXO34 FBXO33 MBOAT2 ALAS1 KIAA0513 CDCA7L APBA3 APBA2 MORC2 MORC4 PTPRZ1 GPATCH2L RAI1
LGALS3BP TTBK2 ZNFX1 MAGEF1 HYLS1 DFFA MRPL42 MRPL40 MRPL47 MRPL44 TRIP6 NEK4 NEK2 NEK8 NEK9 DHPS CCDC8 STBD1 NDFIP2 LAGE3 STAB2 TRMT2A IMPACT AURKA AURKB
ACADVL CHN1 AXL CAV1 SKAP2 SKAP1 MRPS26 MRPS25 MRPS23 JMJD4 ZHX2 MEMO1 PHOSPHO2 ZNHIT3 ZNHIT1 ZP4 NFS1 FBXL3 DEK MANEA LRP5L GBA2 ESAM ERMN DMAC2L
ATP5PF ATP5PD ATP5PO MPZL3 MPZL1 MAGEA11 MET NHERF2 CLP1 DTWD2 DTWD1 CPD CPE CPQ HHIP KRT18 ZFP69B TM9SF3 SPATS2L NGFR ACAA2 SUFU PLA2G4A CMTM3 CMTM1
CMTM6 CMTM4 NDUFA12 NDUFA13 SIPA1L3 ALDH1L2 GNG2 RASGEF1A SMYD4 TRDMT1 CLK2 CLK3 TMEM150A MTO1 ACVR2B LYSMD4 OMG C11orf68 JHY HSF1 KPNA6 KPNA3 KPNA2 KPNA1 FRS2
B4GALT3 SULT2B1 MTCL2 DOHH CHAC2 ZMYND10 ZMYND11 ZMYND19 KRTAP25-1 PBXIP1 LIG4 NAV3 NAV2 LIG1 LIG3 MRM3 ZKSCAN1 ZKSCAN8 TMEM182 TMEM181 SLC68A1 TMEM187 TMEM186 TAF6 TAF4
HMOX1 HMOX2 FNIP2 PSMA3 PDCD7 PDCD4 PRUNE1 RIOX2 ARFGEF2 RPIA ITPRID2 MACO1 TMEM53 ZNF674 ZNF672 ZNF670 SNN ACLY MGST2 MGST1 LSR LSS PRSS54 LIN28A FOXO1
ARL11 ANGEL2 DHRS7B MANBAL EIF4E2 WDR70 WDR75 WDR74 WDR77 PRPF3 PRPF6 PCF11 ZFP69 ZFP64 ZFP62 C5orf15 CZIB CALML5 CALML4 CREM PDGFRB RELCH FAM234B JCAD PCIF1
NDOR1 AGRN RABL3 PACRGL RUFY1 RUFY3 RUFY2 TRIM24 TRIM25 TRIM21 TRIM22 PPDPF DNAJC28 DNAJC22 GSAP BAG1 BAG5 UTP11 ATXN10 RAP1GAP2 ECM1 NAP1L4 NAP1L5 KIAA1143 ABHD2
ABHD3 ABHD5 TWF1 TWF2 AKAP11 GTF3A AGO4 FAM120B FAM120A MAPK12 FZD1 ASH1L PICK1 MRTO4 LPXN NUP43 ZNF654 TARBP2 PPCS TBC1D20 ZNF382 C1RL WDFY3 ANKRD37 SLF1
ANKRD39 MECR AK9 TBCC TBCA BCKDK EXOSC1 EXOSC7 EXOSC4 TULP3 INCENP SKP2 SKP1 LRRFIP2 SUN3 SEC11C OMA1 PCYT1A C5AR1 PRRX1 TNRC6A CARD6 ERP29 ARHGEF2 ADIRF
BMP2K MAEA CDH2 RBSN CACFD1 FAM53A AHCY PARL DDX6 ZNF211 SLC7A5 SLC9B2 IPO8 IPO9 IPO4 STOX1 SHLD1 GABPB2 GABPB1 PAQR7 FADS3 CMPK1 CMPK2 PLOD1 ALDH6A1
NR2E1 DUS4L JPH1 TYK2 SLITRK5 PAPPA PIK3C2A LDAH CEP70 CEP72 TANK MTHFSD DLG3 SMG9 NEURL1B GREB1L PELO POTEJ POTEI POTEF ARMCX6 ARMCX5 ARMCX4 CGGBP1 SF1
VPS9D1 PAFAH1B1 PAFAH1B2 STARD13 STARD9 BLVRB CERCAM SHLD2 NAE1 TBCEL PUS1 PUS3 ETS1 CHRM1 GLRX MMP9 MMP2 TRAPPC2L NGDN IRF2BP2 IRF2BP1 IRF2BPL USP38 USP31 SHMT1
USP37 PPFIBP1 KIF26B SAAL1 BLTP3A UBAP2L TNRC18 REV1 CTNND1 ZNF532 QSER1 SMOX NPAS3 NPAS2 AP4E1 SNRNP40 PURB C18orf54 CCDC28A FSTL5 FSTL3 FSTL1 GSK3A GSK3B MSTO1
ZBTB1 AKR1A1 RNF220 MED31 CASC3 HECW2 FGF13 TFAM TMX4 TMX1 DAZAP1 CDC42SE2 APRT LACTB PUM2 RAD1 ZC3H8 ZC3H3 CIAO2A UBIAD1 ERAL1 APOL2 APOL1 DDX10 RPP14
